Organism: Drosophila melanogaster
Source: FlyEnrichr library GO Cellular Component 2018
Set type: genes annotated to a Gene Ontology cellular component

Genes (9):
beta'COP, zetaCOP, deltaCOP, ArfGAP3, gammaCOP, betaCOP, CG5946, alphaCOP, epsilonCOP

Set: COPI-coated vesicle membrane (GO:0030663)
